# chr13 91350605 91351391

Organism: Homo sapiens
Source: miEAA, miRBase Cluster precursor

microRNAs (6):
hsa-mir-17, hsa-mir-18a, hsa-mir-19a, hsa-mir-19b-1, hsa-mir-20a, hsa-mir-92a-1
